Organism: Canis lupus familiaris
Source: Gene Ontology annotations
Aspect: cellular component
Evidence codes: IBA biological aspect of ancestor; IEA electronic annotation

Genes annotated directly (2):
- MCCC2: part of, IBA; IEA
- MCCC1: part of, IEA

GO term: methylcrotonoyl-CoA carboxylase complex
A protein complex capable of methylcrotonoyl-CoA carboxylase activity. In mammals, it is a mitochondrial complex comprising a dodecamer of 6 alpha and 6 beta subunits: MCCC-alpha has a covalently bound biotin essential for the ATP-dependent carboxylation; MCCC-beta possesses carboxyltransferase activity which presumably is essential for binding to 3-methylcrotonyl-CoA.
Identifier: GO:1905202
Parent terms: is a catalytic complex
